Organism: Homo sapiens
Source: DisGeNET, all sources
Class: Disease or Syndrome

Score below 0.1, mostly text-mined (51):
HLA-DRB1, TNF, HLA-B, CXCL8, SERPINE1, VEGFA, ERVK-6, RBM45, ANGPT1, ANPEP, CALCA, DMP1, ELANE, GAS6, GZMB, HLA-A, HMGB1, ICAM2, IFNG, IL2RA, IL6, ISG20, ITGA2B, ITGB3, LAIR2,
MPO, MRC1, PLG, RELA, SYT1, THBS1, TM7SF2, TYRO3, UROD, VCAM1, TAM, CD163, ADIPOQ, IFITM3, HPSE, NAAA, ERVW-1, FOXP3, GORASP1, WNK1, IL33, IL34, C20orf181, ERVK-20, NRIR,
ERVK-32

Disease: Hemorrhagic Fever with Renal Syndrome
UMLS: C0019101
